Carybdea rastonii: curated Gene Ontology annotations
Source: UniProt-GOA
Evidence codes: EXP inferred from experiment

extracellular region (cellular component, GO:0005576)
- Q9GV72 (Toxin CrTX-A): located in, EXP PMID:10964707

nematocyst (cellular component, GO:0042151)
- Q9GV72: located in, EXP PMID:10964707
